Gene set: Lung AdenoCa
Species: Homo sapiens
Database: Enrichr library Enrichr Users Contributed Lists 2020
Set type: gene lists contributed by users
Resource: https://maayanlab.cloud/Enrichr

Genes (107):
- C1QB (complement C1q B chain)
- DOCK2 (dedicator of cytokinesis 2)
- STX11 (syntaxin 11)
- DOK2 (docking protein 2)
- IL27 (interleukin 27)
- C3AR1 (complement C3a receptor 1)
- HK3 (hexokinase 3)
- LAIR2 (leukocyte associated immunoglobulin like receptor 2)
- HAVCR2 (hepatitis A virus cellular receptor 2)
- TLR8 (toll like receptor 8)
- LCP2 (lymphocyte cytosolic protein 2)
- FPR2 (formyl peptide receptor 2)
- WIPF1 (WAS/WASL interacting protein family member 1)
- FCGR3A (Fc gamma receptor IIIa)
- ZEB2 (zinc finger E-box binding homeobox 2)
- FCGR2A (Fc gamma receptor IIa)
- LILRB1 (leukocyte immunoglobulin like receptor B1)
- SLCO2B1 (solute carrier organic anion transporter family member 2B1)
- FCGR1A (Fc gamma receptor Ia)
- PLEKHO2 (pleckstrin homology domain containing O2)
- EMILIN2 (elastin microfibril interfacer 2)
- NCKAP1L (NCK associated protein 1 like)
- SIGLEC10 (sialic acid binding Ig like lectin 10)
- CSF2RB (colony stimulating factor 2 receptor subunit beta)
- STAB1 (stabilin 1)
- TFEC (transcription factor EC)
- WAS (WASP actin nucleation promoting factor)
- GIMAP4 (GTPase, IMAP family member 4)
- GPR84 (G protein-coupled receptor 84)
- FCER1G (Fc epsilon receptor Ig)
- FERMT3 (FERM domain containing kindlin 3)
- IL21R (interleukin 21 receptor)
- C1QC (complement C1q C chain)
- PIK3AP1 (phosphoinositide-3-kinase adaptor protein 1)
- AIF1 (allograft inflammatory factor 1)
- LILRA3 (leukocyte immunoglobulin like receptor A3)
- GIMAP5 (GTPase, IMAP family member 5)
- MYO1F (myosin IF)
- MS4A6A (membrane spanning 4-domains A6A)
- MS4A4E (membrane spanning 4-domains A4E)
- CYTH4 (cytohesin 4)
- CCR1 (C-C motif chemokine receptor 1)
- C1QA (complement C1q A chain)
- SPI1 (Spi-1 proto-oncogene)
- SCIMP (SLP adaptor and CSK interacting membrane protein)
- CD300C (CD300c molecule)
- LPXN (leupaxin)
- FCGR2C (Fc gamma receptor IIc (gene/pseudogene))
- SLC31A2 (solute carrier family 31 member 2)
- FCGR2B (Fc gamma receptor IIb)
- LILRA1 (leukocyte immunoglobulin like receptor A1)
- FPR3 (formyl peptide receptor 3)
- LILRB5 (leukocyte immunoglobulin like receptor B5)
- CD72 (CD72 molecule)
- LILRA2 (leukocyte immunoglobulin like receptor A2)
- SAMHD1 (SAM and HD domain containing deoxynucleoside triphosphate triphosphohydrolase 1)
- CD4 (CD4 molecule)
- CD86 (CD86 molecule)
- SLC8A1 (solute carrier family 8 member A1)
- FCGR3B (Fc gamma receptor IIIb)
- CYBB (cytochrome b-245 beta chain)
- LILRA4 (leukocyte immunoglobulin like receptor A4)
- IL12RB1 (interleukin 12 receptor subunit beta 1)
- LAPTM5 (lysosomal protein transmembrane 5)
- NFAM1 (NFAT activating protein with ITAM motif 1)
- CD14 (CD14 molecule)
- CCL4L2 (C-C motif chemokine ligand 4 like 2)
- SIGLEC11 (sialic acid binding Ig like lectin 11)
- LILRA6 (leukocyte immunoglobulin like receptor A6)
- CCL4 (C-C motif chemokine ligand 4)
- TLR4 (toll like receptor 4)
- FCGR1BP (Fc gamma receptor Ib, pseudogene)
- LILRB2 (leukocyte immunoglobulin like receptor B2)
- SLC7A7 (solute carrier family 7 member 7)
- LRRC25 (leucine rich repeat containing 25)
- SIRPA (signal regulatory protein alpha)
- PDCD1LG2 (programmed cell death 1 ligand 2)
- PILRB (paired immunoglobin like type 2 receptor beta)
- MAFB (MAF bZIP transcription factor B)
- CD68 (CD68 molecule)
- LAIR1 (leukocyte associated immunoglobulin like receptor 1)
- CD53 (CD53 molecule)
- ABI3 (ABI family member 3)
- SIGLEC6 (sialic acid binding Ig like lectin 6)
- STAC3 (SH3 and cysteine rich domain 3)
- IL10RA (interleukin 10 receptor subunit alpha)
- AOAH (acyloxyacyl hydrolase)
- PLEK (pleckstrin)
- GBP5 (guanylate binding protein 5)
- MS4A6E (membrane spanning 4-domains A6E)
- CTSB (cathepsin B)
- IL2RA (interleukin 2 receptor subunit alpha)
- CSF1R (colony stimulating factor 1 receptor)
- SH2B3 (SH2B adaptor protein 3)
- MPEG1 (macrophage expressed 1)
- CMKLR1 (chemerin chemokine-like receptor 1)
- CD163 (CD163 molecule)
- SLAMF8 (SLAM family member 8)
- MS4A4A (membrane spanning 4-domains A4A)
- CD84 (CD84 molecule)
- NRROS (negative regulator of reactive oxygen species)
- CD33 (CD33 molecule)
- CCL4L1 (C-C motif chemokine ligand 4 like 1)
- IFI30 (IFI30 lysosomal thiol reductase)
- CCR5 (C-C motif chemokine receptor 5)
- FPR1 (formyl peptide receptor 1)
- SIGLEC16 (sialic acid binding Ig like lectin 16 (gene/pseudogene))
